GO term: azetidine-2-carboxylic acid acetyltransferase activity
Species: Candida albicans SC5314
Database: Gene Ontology annotations
Description: Catalysis of the reaction: L-azetidine-2-carboxylic acid + acetyl-CoA = CoA-SH + N-acetyl azetidine-2-carboxylic acid.
Identifier: GO:0046941
Parent terms: is a N-acetyltransferase activity
Aspect: molecular function
Evidence codes: IEA electronic annotation

Genes annotated directly (1):
- CAALFM_CR06770CA (uncharacterized protein): enables, IEA
